GO term: zinc ion transmembrane transport
Species: Xenopus laevis
Database: Gene Ontology annotations
Description: A process in which a zinc II ion is transported from one side of a membrane to the other by means of some agent such as a transporter or pore.
Identifier: GO:0071577
Synonyms: zinc II ion transmembrane transport; zinc ion membrane transport; zinc transmembrane transport
Parent terms: is a zinc ion transport; is a monoatomic cation transmembrane transport
Child terms with annotated genes: zinc ion import into organelle (7)
Aspect: biological process
Evidence codes: ISS sequence or structural similarity

Genes annotated directly (2):
- slc39a9.S (solute carrier family 39 member 9 S homeolog): acts upstream of or within, ISS
- slc39a9.L (solute carrier family 39 member 9 L homeolog): acts upstream of or within, ISS

Further genes annotated to more specific terms (7):
- slc30a2.L (solute carrier family 30 member 2 L homeolog)
- slc30a2.S (solute carrier family 30 member 2 S homeolog)
- slc30a6.L (solute carrier family 30 (zinc transporter), member 6 L homeolog)
- slc30a6.S (solute carrier family 30 (zinc transporter), member 6 S homeolog)
- slc30a7.L (solute carrier family 30 (zinc transporter), member 7 L homeolog)
- slc30a7.S (solute carrier family 30 (zinc transporter), member 7 S homeolog)
- slc30a8.L (solute carrier family 30 (zinc transporter), member 8 L homeolog)
